# familial hemiplegic migraine 2

Organism: Mus musculus
Source: Alliance of Genome Resources disease annotations
Evidence codes: IEA electronic annotation; TAS traceable author statement

A familial hemiplegic migraine that has material basis in heterozygous mutation in ATP1A2 on 1q23.2.

Associated genes (1):
- Atp1a2 (ATPase, Na+/K+ transporting, alpha 2 polypeptide): implicated, TAS (Atp1a2<tm1.1Tmklh>) PMID:26911348; TAS (Atp1a2<tm1.1Gica>) PMID:21731499 | implicated via orthology, IEA based on ATP1A2 (Hsa)

Identifier: DOID:0111182
Synonyms: Familial Hemiplegic Migraine, Type 2; FHM2; MHP2
Parent terms: is a familial hemiplegic migraine
